Organism: Mus musculus
Source: miEAA, miRWalk GO mature

microRNAs (15):
mmu-miR-324-3p, mmu-miR-125b-5p, mmu-miR-200c-3p, mmu-miR-181a-5p, mmu-miR-124-3p, mmu-miR-106b-5p, mmu-miR-466h-5p, mmu-miR-20a-5p, mmu-miR-425-5p, mmu-miR-9-5p, mmu-miR-324-5p, mmu-miR-141-3p, mmu-miR-326-3p, mmu-miR-200b-3p, mmu-miR-17-5p

microRNA set: GO0042307 positive regulation of protein import into nucleus
